microRNA set: positive regulation of receptor binding (GO:1900122)
Species: Homo sapiens
Database: miEAA, GO Annotations indirect mature

microRNAs (99):
hsa-miR-340-5p, hsa-miR-9-5p, hsa-miR-20a-5p, hsa-miR-20b-5p, hsa-miR-411-3p, hsa-miR-6848-3p, hsa-miR-1-5p, hsa-miR-4511, hsa-miR-4670-3p, hsa-miR-5590-3p, hsa-miR-4801, hsa-miR-182-5p, hsa-miR-613, hsa-miR-30a-5p, hsa-miR-4802-3p, hsa-miR-143-3p, hsa-miR-16-5p, hsa-miR-22-3p, hsa-miR-211-5p, hsa-miR-96-5p, hsa-miR-4731-3p, hsa-miR-133a-5p, hsa-miR-15b-5p, hsa-miR-519d-3p, hsa-miR-133b,
hsa-miR-548ah-5p, hsa-miR-302a-5p, hsa-miR-4789-5p, hsa-miR-9-3p, hsa-miR-526b-3p, hsa-miR-520g-3p, hsa-miR-4804-3p, hsa-miR-6790-3p, hsa-miR-380-3p, hsa-miR-3973, hsa-miR-1976, hsa-miR-320a-3p, hsa-miR-502-3p, hsa-miR-95-5p, hsa-miR-888-5p, hsa-miR-139-3p, hsa-miR-200c-3p, hsa-miR-3609, hsa-let-7e-5p, hsa-miR-210-3p, hsa-miR-29b-3p, hsa-miR-4495, hsa-miR-640, hsa-miR-6878-3p, hsa-miR-21-5p,
hsa-miR-491-3p, hsa-miR-195-3p, hsa-miR-106a-5p, hsa-miR-491-5p, hsa-miR-1-3p, hsa-miR-520h, hsa-miR-142-5p, hsa-miR-6821-3p, hsa-miR-5010-3p, hsa-miR-186-5p, hsa-miR-6079, hsa-miR-582-5p, hsa-miR-206, hsa-miR-6792-5p, hsa-miR-101-3p, hsa-miR-568, hsa-miR-378a-5p, hsa-miR-4796-3p, hsa-miR-892b, hsa-miR-942-3p, hsa-miR-96-3p, hsa-miR-5694, hsa-miR-4524a-3p, hsa-miR-132-3p, hsa-miR-1193,
hsa-miR-16-2-3p, hsa-miR-200a-3p, hsa-miR-4263, hsa-miR-10a-5p, hsa-miR-2392, hsa-miR-17-5p, hsa-miR-15a-5p, hsa-miR-93-5p, hsa-miR-6843-3p, hsa-miR-383-3p, hsa-miR-204-5p, hsa-miR-2113, hsa-miR-4537, hsa-miR-200b-3p, hsa-miR-501-3p, hsa-miR-3133, hsa-miR-338-3p, hsa-miR-203a-5p, hsa-miR-451a, hsa-miR-124-3p, hsa-miR-106b-5p, hsa-miR-379-3p, hsa-miR-524-5p, hsa-miR-595
